Disease: Zika fever
Species: Rattus norvegicus
Database: Rat Genome Database disease ontology annotations
Description: A viral infectious disease that has material basis in Zika virus (Orthoflavivirus zikaense), which is transmitted by Aedes aegypti mosquitoes and targets neural progenitor cells and neuronal cells in all stages of maturity and has symptom fever, has symptom rash, has symptom headaches and has symptom joint pain.
Identifier: DOID:0060478
Synonyms: Zika virus disease; Zika virus infection
Parent terms: is a Flavivirus Infections; is a Arbovirus Infections
Evidence codes: ISO sequence orthology

Genes annotated directly (9):
- Edem1 (ER degradation enhancing alpha-mannosidase like protein 1): ISO PMID:30241539
- Atg16l1 (autophagy related 16-like 1): ISO from CTD PMID:28694387
- Ddit3 (DNA-damage inducible transcript 3): ISO PMID:30241539
- Xbp1 (X-box binding protein 1): ISO PMID:30241539
- Ppp1r15a (protein phosphatase 1, regulatory subunit 15A): ISO PMID:30241539
- Hspa5 (heat shock protein family A (Hsp70) member 5): ISO PMID:30241539
- Ern1 (endoplasmic reticulum to nucleus signaling 1): ISO PMID:30241539
- Atf4 (activating transcription factor 4): ISO PMID:30241539
- Stat2 (signal transducer and activator of transcription 2): susceptibility, ISO PMID:28278235; ISO PMID:29746837
